CYP24A1
Homo sapiens, Harmonizome dataset Pathway Commons Protein-Protein Interactions

cytochrome P450, family 24, subfamily A, polypeptide 1. This gene encodes a member of the cytochrome P450 superfamily of enzymes. The cytochrome P450 proteins are monooxygenases which catalyze many reactions involved in drug metabolism and synthesis of cholesterol, steroids and other lipids. This mitochondrial protein initiates the degradation of 1,25-dihydroxyvitamin D3, the physiologically active form of vitamin D3, by hydroxylation of the side chain. In regulating the level of vitamin D3, this enzyme plays a role in calcium homeostasis and the vitamin D endocrine system. Alternatively spliced transcript variants encoding different isoforms have been found for this gene. [provided by RefSeq, Jul 2008] (NCBI Entrez Gene Database, 1591)

Link: http://www.ncbi.nlm.nih.gov/gene/1591
Set type: interacting protein
Association: protein-protein associations from low-throughput or high-throughput protein-protein interaction data
Measurement: association by data aggregation

Genes (1):
- UBC (ubiquitin C)
